# TCF3 (transcription factor 3)

Organism: Homo sapiens
Source: ChEA3 tissue library, hematopoietic
Content: genes co-expressed with the factor in samples of this tissue

Co-expressed genes (300):
AEBP1, PAX5, NIBAN3, LOC440461, SYVN1, BACH2, HIP1R, PITPNM2, ATP2A3, IGHM, RCSD1, DTX1, TTC7A, PRKCG, TCL1A, KREMEN2, ASH2LP1, BCL7A, SBF1, FAM53B, CD72, AC131097.4, INTS1, CD19, ABCA7,
MYO18A, FOXO6, NTN3, PFKL, TP53I13, AHDC1, IGKV2OR2-10, TNK2, CD22, CDC25B, KLHL14, TLE5, SPPL2B, PIK3C2B, DGKD, IKZF1, TRABD, CALML6, UTS2R, RASGRP2, LAMA5, CH507-9B2.2, LEF1, PIK3CD, RASAL1,
CD79A, CDC42BPG, FSCN2, PLEKHA2, IQSEC3P1, NOP53, AC104650.1, RUBCNL, HCFC1, FCRL1, UHRF1, NUMA1, RNF224, ARHGEF18, CIITA, MAFA, TRAJ7, TBC1D10C, CICP22, GRAMD4, ENTPD8, BAHCC1, LCN8, PLXNB1, FBRSL1,
SRRM2, SMARCA4, N4BP3, SEPTIN9, TRAJ14, ARHGAP33, AMN, CARD11, BCR, ADAM23, NEIL1, CDH24, ZHX2, SIT1, SKOR1, ADARB1, SELENOO, KMT2D, NEURL4, CIC, DOT1L, CRAMP1, HNRNPA0, ILF3, MPRIP,
MAPK8IP3, MAZ, PRR12, FPGS, MAPKBP1, GRK2, FZR1, CEP131, MKNK2, CICP14, MLXIP, GRAPL, TRAJ26, CARMIL2, ZNF316, PCNX3, CFAP73, IQSEC1, DOK3, REPIN1, TELO2, CTC-436K13.4, NFATC4, IGLJ1, TRAJ24,
H2AX, GPSM1, RP11-12J10.3, BTG2, IKZF2, KIFC1, IGHVII-78-1, TRAJ1, TTYH3, LRRC14B, ANAPC2, CSNK1G2, PRRC2A, SLC34A3, GPR152, IGHJ1P, ZNF296, MTMR1, PTMA, TRAJ5, LIMD2, ZNF775, NDOR1, TMEM259, SNRNP70,
MTA1, AFF3, DBH, PBXIP1, SPIB, RAPGEF1, TRAJ29, LMNB1, SPTBN1, FUS, DDX54, ZMIZ2, PPP1R9B, HNRNPL, TRAJ2, GLDC, KDM5C, SCAF1, AP1B1, RP4-816N1.8, CTC-281F24.5, LINGO3, ARHGAP45, MKI67, U2AF2,
GRAP, SUN2, KLC2, TRAJ3, UBTF, MYH9, SCRIB, RBM38, ACSS1, TUBB1P1, SYNE3, KLF16, H1-10, MIB2, POU2AF1, TRAJ4, TRAJ39, SF1, ZBTB18, H1-9P, CSK, RP11-958N24.1, PROB1, SIPA1, IGLJ6,
DCAF15, SRRT, MELTF, MEF2D, HNRNPUL2, REXO1, TLR9, CLASRP, SF3A2, HNRNPUL1, MYBPC2, LMNB2, PPP1R12C, DPEP1, IGHJ3P, GRID2IP, GIGYF1, SLC35E2B, SEMA6C, ATXN2L, CICP16, TRAJ52, MLN, SLC7A3, CXCR4,
PPP1R18, ICOSLG, INPPL1, IZUMO4, CCDC187, RP11-216L13.21, MTA2, KIF12, LRRC45, RAG1, RP11-40A7.2, ZFP36L1, TRAJ13, MAFK, RP11-157F24.1, PHRF1, SRCAP, BRD2, ORMDL3, RIPOR1, ZNF608, DDX17, LRCH4, DNM2, POLR2A,
MARK2, CTD-2207O23.3, GNG13, TRAF4, TRAJ21, TBC1D14, FBXL19, SLC44A2, SMARCB1, ZNF653, USF2, AC072052.7, HECTD4, SGSM3, TEX14BP, RP4-583P15.15, KLHL17, CD81, KB-1572G7.5, ZMIZ1, UBALD1, CHTF18, JUND, TRAJ51, TEP1,
CBX4, PRRC2B, UPF1, INCENP, PTBP1, ABCB4, RNF44, PARP10, RP11-435I3.1, NELFB, DBN1, BTBD6, TRIM28, GCSAM, HNRNPUL2-BSCL2, ZDHHC8, IKZF3, IGHV8-51-1, SFPQ, KMT2B, MXD3, KHSRP, RABEP2, FCHO1, KIF18B
